Organism: Homo sapiens
Source: Rat Genome Database disease ontology annotations
Evidence codes: EXP inferred from experiment; IAGP association of genotype and phenotype; ISS sequence or structural similarity

Genes annotated directly (1):
- NCF1 (neutrophil cytosolic factor 1): EXP from CTD; IAGP from ClinVar; IAGP from OMIM; 2 more

Disease: autosomal recessive chronic granulomatous disease 1
A chronic granulomatous disease characterized by autosomal recessive inheritance that has material basis in mutation in the NCF1 gene on chromosome 7q11.23.
Identifier: DOID:0070192
Synonyms: autosomal recessive chronic granulomatous disease cytochrome b-positive type I; CDG1; CGD1; CGD, autosomal recessive cytochrome B-positive, type I; chronic granulomatous disease due to deficiency of NCF-1; chronic granulomatous disease due to NCF1 deficiency
Parent terms: is a autosomal recessive disease; is a chronic granulomatous disease
